Set: Gangrene
Species: Homo sapiens
Database: Enrichr library DisGeNET
Set type: genes associated with a disease
Resource: https://www.disgenet.org

Genes (9):
ACE, AGXT, CD14, HLA-B, IL12B, IL6, MLX, TLR4, VEGFA
